GO term: telomeric G-quadruplex DNA binding
Species: Macaca mulatta
Database: Gene Ontology annotations
Description: Binding to telomeric G-quadruplex DNA structures, in which groups of four guanines adopt a flat, cyclic Hoogsteen hydrogen-bonding arrangement known as a guanine tetrad. The stacking of guanine tetrads results in G-quadruplex DNA structures in telomeres.
Identifier: GO:0061849
Parent terms: is a telomeric repeat DNA binding; is a G-quadruplex DNA binding
Aspect: molecular function
Evidence codes: IEA electronic annotation

Genes annotated directly (2):
- BLM (BLM RecQ like helicase): enables, IEA
- WRN (WRN RecQ like helicase): enables, IEA
